# Mouth_Ruutu04_15genes

Organism: Homo sapiens
Source: GeneSigDB
Tissue: Mouth
Study organism: Human
Platform: Custom cDNA Array
Source paper: PMID 15517866, Table51

Table V. Genes which increased expression (two-fold or more) detected in both UT-SCC cell lines (UT-SCC-37 and UT-SCC 10) between the subconfluent and confluent states.

Genes (15):
PHB1 TNR MAP2K6 MAP3K5 SP100 DDX18 FOXN3 ZFP36L1 IGFBP4 CDK13 IL1RAP MET NOTCH4 KHSRP MMP1
